Organism: Saccharomyces cerevisiae S288C
Source: Saccharomyces Genome Database phenotype annotations

Genes whose perturbation gives this phenotype (83):
- PGD1 (Pgd1p): null, systematic mutation set, fails to grow in 100% oxygen atmosphere PMID:15641941
- VPS27 (ESCRT-0 subunit protein VPS27): null, systematic mutation set, decreased growth in 100% oxygen atmosphere PMID:15641941
- TRP3 (bifunctional anthranilate synthase/indole-3-glycerol-phosphate synthase): null, systematic mutation set, decreased growth in 100% oxygen atmosphere PMID:15641941
- HSP12 (lipid-binding protein HSP12): null, systematic mutation set, decreased growth in 100% oxygen atmosphere PMID:15641941
- PEP7 (phosphatidylinositol-3-phosphate binding protein): null, systematic mutation set, decreased growth in 100% oxygen atmosphere PMID:15641941
- SNF6 (Snf6p): null, systematic mutation set, decreased growth in 100% oxygen atmosphere PMID:15641941
- PIM1 (ATP-dependent Lon protease PIM1): null, systematic mutation set, decreased growth in 100% oxygen atmosphere PMID:15641941
- SOD1 (superoxide dismutase SOD1): null, systematic mutation set, fails to grow in 100% oxygen atmosphere PMID:15641941
- SSQ1 (Hsp70 family ATPase SSQ1): null, systematic mutation set, decreased growth in 100% oxygen atmosphere PMID:15641941
- OCT1 (metalloendopeptidase): null, systematic mutation set, decreased growth in 100% oxygen atmosphere PMID:15641941
- ADH1 (alcohol dehydrogenase ADH1): null, systematic mutation set, decreased growth in 100% oxygen atmosphere PMID:15641941
- VMA22 (Vma22p): null, systematic mutation set, decreased growth in 100% oxygen atmosphere PMID:15641941
- GRR1 (SCF ubiquitin ligase complex subunit GRR1): null, systematic mutation set, decreased growth in 100% oxygen atmosphere PMID:15641941
- GRX5 (monothiol glutaredoxin GRX5): null, systematic mutation set, decreased growth in 100% oxygen atmosphere PMID:15641941
- TPD3 (protein phosphatase 2A structural subunit TPD3): null, systematic mutation set, decreased growth in 100% oxygen atmosphere PMID:15641941
- DEG1 (pseudouridine synthase DEG1): null, systematic mutation set, decreased growth in 100% oxygen atmosphere PMID:15641941
- TRP2 (anthranilate synthase TRP2): null, systematic mutation set, decreased growth in 100% oxygen atmosphere PMID:15641941
- MRPS16 (mitochondrial 37S ribosomal protein bS16m MRPS16): null, systematic mutation set, decreased growth in 100% oxygen atmosphere PMID:15641941
- VMA8 (H(+)-transporting V1 sector ATPase subunit D): null, systematic mutation set, decreased growth in 100% oxygen atmosphere PMID:15641941
- PER1 (Per1p): null, systematic mutation set, decreased growth in 100% oxygen atmosphere PMID:15641941
- YDJ1 (type I HSP40 co-chaperone YDJ1): null, systematic mutation set, decreased growth in 100% oxygen atmosphere PMID:15641941
- HOM6 (homoserine dehydrogenase): null, systematic mutation set, decreased growth in 100% oxygen atmosphere PMID:15641941
- MED2 (Med2p): null, systematic mutation set, fails to grow in 100% oxygen atmosphere PMID:15641941
- SOD2 (superoxide dismutase SOD2): null, systematic mutation set, fails to grow in 100% oxygen atmosphere PMID:15641941
- CTR1 (high-affinity Cu transporter CTR1): null, systematic mutation set, fails to grow in 100% oxygen atmosphere PMID:15641941
- POS5 (NADH kinase): null, systematic mutation set, fails to grow in 100% oxygen atmosphere PMID:15641941
- SLA1 (cytoskeletal protein-binding protein SLA1): null, systematic mutation set, decreased growth in 100% oxygen atmosphere PMID:15641941
- VMA5 (H(+)-transporting V1 sector ATPase subunit C): null, systematic mutation set, decreased growth in 100% oxygen atmosphere PMID:15641941
- GND1 (phosphogluconate dehydrogenase (decarboxylating) GND1): null, systematic mutation set, decreased growth in 100% oxygen atmosphere PMID:15641941
- VMA4 (H(+)-transporting V1 sector ATPase subunit E): null, systematic mutation set, decreased growth in 100% oxygen atmosphere PMID:15641941
- NRP1 (Nrp1p): null, systematic mutation set, decreased growth in 100% oxygen atmosphere PMID:15641941
- SIN4 (Sin4p): null, systematic mutation set, fails to grow in 100% oxygen atmosphere PMID:15641941
- MAC1 (Mac1p): null, systematic mutation set, fails to grow in 100% oxygen atmosphere PMID:15641941
- TOM1 (E3 ubiquitin-protein ligase TOM1): null, systematic mutation set, decreased growth in 100% oxygen atmosphere PMID:15641941
- CCS1 (copper chaperone CCS1): null, systematic mutation set, fails to grow in 100% oxygen atmosphere PMID:15641941
- PMR1 (Ca(2+)/Mn(2+)-transporting P-type ATPase PMR1): null, systematic mutation set, decreased growth in 100% oxygen atmosphere PMID:15641941
- PDC1 (indolepyruvate decarboxylase 1): null, systematic mutation set, decreased growth in 100% oxygen atmosphere PMID:15641941
- PRO2 (glutamate-5-semialdehyde dehydrogenase): null, systematic mutation set, decreased growth in 100% oxygen atmosphere PMID:15641941
- GAL11 (Gal11p): null, systematic mutation set, fails to grow in 100% oxygen atmosphere PMID:15641941
- VMA7 (H(+)-transporting V1 sector ATPase subunit F): null, systematic mutation set, decreased growth in 100% oxygen atmosphere PMID:15641941
- PHO86 (Pho86p): null, systematic mutation set, decreased growth in 100% oxygen atmosphere PMID:15641941
- CYS4 (cystathionine beta-synthase CYS4): null, systematic mutation set, decreased growth in 100% oxygen atmosphere PMID:15641941
- CTK1 (cyclin-dependent serine/threonine protein kinase CTK1): null, systematic mutation set, decreased growth in 100% oxygen atmosphere PMID:15641941
- VMA1 (H(+)-transporting V1 sector ATPase subunit A): null, systematic mutation set, decreased growth in 100% oxygen atmosphere PMID:15641941
- VMA10 (H(+)-transporting V1 sector ATPase subunit G): null, systematic mutation set, decreased growth in 100% oxygen atmosphere PMID:15641941
- YBL094C: null, systematic mutation set, decreased growth in 100% oxygen atmosphere PMID:15641941
- VMA21 (Vma21p): null, systematic mutation set, decreased growth in 100% oxygen atmosphere PMID:15641941
- THI3 (branched-chain-2-oxoacid decarboxylase THI3): null, systematic mutation set, decreased growth in 100% oxygen atmosphere PMID:15641941
- NPL6 (Npl6p): null, systematic mutation set, fails to grow in 100% oxygen atmosphere PMID:15641941
- RAD27 (multifunctional nuclease RAD27): null, systematic mutation set, decreased growth in 100% oxygen atmosphere PMID:15641941
- SWI6 (transcriptional regulator SWI6): null, systematic mutation set, decreased growth in 100% oxygen atmosphere PMID:15641941
- GLR1 (glutathione-disulfide reductase GLR1): misexpression, classical genetics PMID:15641941; null, systematic mutation set, decreased growth in 100% oxygen atmosphere PMID:15641941
- VMA16 (H(+)-transporting V0 sector ATPase subunit c''): null, systematic mutation set, decreased growth in 100% oxygen atmosphere PMID:15641941
- CAX4 (dolichyldiphosphatase): null, systematic mutation set, decreased growth in 100% oxygen atmosphere PMID:15641941
- GON7 (chromatin DNA-binding EKC/KEOPS complex subunit GON7): null, systematic mutation set, decreased growth in 100% oxygen atmosphere PMID:15641941
- BEM1 (phosphatidylinositol-3-phosphate-binding protein BEM1): null, systematic mutation set, decreased growth in 100% oxygen atmosphere PMID:15641941
- VMA11 (H(+)-transporting V0 sector ATPase subunit c'): null, systematic mutation set, decreased growth in 100% oxygen atmosphere PMID:15641941
- MTG1 (putative GTPase MTG1): null, systematic mutation set, decreased growth in 100% oxygen atmosphere PMID:15641941
- ISA1 (Fe-binding Fe/S cluster assembly protein ISA1): null, systematic mutation set, decreased growth in 100% oxygen atmosphere PMID:15641941
- PRO1 (glutamate 5-kinase): null, systematic mutation set, decreased growth in 100% oxygen atmosphere PMID:15641941
- RAD9 (chromatin-binding protein RAD9): null, systematic mutation set, decreased growth in 100% oxygen atmosphere PMID:15641941
- PEP12 (SNAP receptor PEP12): null, systematic mutation set, decreased growth in 100% oxygen atmosphere PMID:15641941
- MTM1 (Mtm1p): null, systematic mutation set, decreased growth in 100% oxygen atmosphere PMID:15641941
- MET18 (Met18p): null, systematic mutation set, fails to grow in 100% oxygen atmosphere PMID:15641941
- ATG17 (protein kinase regulatory subunit ATG17): null, systematic mutation set, decreased growth in 100% oxygen atmosphere PMID:15641941
- LDB19 (Ldb19p): null, systematic mutation set, decreased growth in 100% oxygen atmosphere PMID:15641941
- VMA3 (H(+)-transporting V0 sector ATPase subunit c): null, systematic mutation set, decreased growth in 100% oxygen atmosphere PMID:15641941
- CYC8 (transcription regulator CYC8): null, systematic mutation set, fails to grow in 100% oxygen atmosphere PMID:15641941
- VPS33 (tethering complex ATP-binding subunit VPS33): null, systematic mutation set, decreased growth in 100% oxygen atmosphere PMID:15641941
- TRP5 (tryptophan synthase TRP5): null, systematic mutation set, decreased growth in 100% oxygen atmosphere PMID:15641941
- YCL007C: null, systematic mutation set, decreased growth in 100% oxygen atmosphere PMID:15641941
- SPT4 (transcription elongation factor SPT4): null, systematic mutation set, decreased growth in 100% oxygen atmosphere PMID:15641941
- RNR1 (ribonucleotide-diphosphate reductase subunit RNR1): null, systematic mutation set, decreased growth in 100% oxygen atmosphere PMID:15641941
- VPS1 (dynamin-like GTPase VPS1): null, systematic mutation set, decreased growth in 100% oxygen atmosphere PMID:15641941
- SDH8 (Sdh8p): null, systematic mutation set, decreased growth in 100% oxygen atmosphere PMID:15641941
- VMA2 (H(+)-transporting V1 sector ATPase subunit B): null, systematic mutation set, decreased growth in 100% oxygen atmosphere PMID:15641941
- RMD8 (Rmd8p): null, systematic mutation set, decreased growth in 100% oxygen atmosphere PMID:15641941
- IBA57 (Iba57p): null, systematic mutation set, decreased growth in 100% oxygen atmosphere PMID:15641941
- VMA13 (H(+)-transporting V1 sector ATPase subunit H): null, systematic mutation set, decreased growth in 100% oxygen atmosphere PMID:15641941
- RPB4 (DNA-directed RNA polymerase II subunit RPB4): null, systematic mutation set, decreased growth in 100% oxygen atmosphere PMID:15641941
- GET1 (GET complex subunit GET1): null, systematic mutation set, decreased growth in 100% oxygen atmosphere PMID:15641941
- PHO85 (cyclin-dependent serine/threonine-protein kinase PHO85): null, systematic mutation set, decreased growth in 100% oxygen atmosphere PMID:15641941
- ARC1 (Arc1p): null, systematic mutation set, decreased growth in 100% oxygen atmosphere PMID:15641941

Phenotype: oxidative stress resistance: decreased (dioxygen)
Parent terms: is a oxidative stress resistance: decreased
